GO term: DNA-templated DNA replication maintenance of fidelity
Species: Candidozyma auris
Database: Gene Ontology annotations
Description: A DNA metabolic process that prevents or corrects errors to ensure that DNA is replicated accurately. Errors can be corrected either by intrinsic DNA polymerase proofreading activity or via mismatch repair.
Identifier: GO:0045005
Synonyms: DNA-dependent DNA replication maintenance of fidelity; maintenance of fidelity involved in DNA-dependent DNA replication
Parent terms: is a DNA metabolic process; part of DNA-templated DNA replication
Child terms with annotated genes: replication fork processing (15); mismatch repair involved in maintenance of fidelity involved in DNA-dependent DNA replication (1); cell cycle DNA replication maintenance of fidelity (10)
Aspect: biological process
Evidence codes: IEA electronic annotation

Genes annotated directly (1):
- B9J08_003896: acts upstream of or within, IEA

Further genes annotated to more specific terms (17):
B9J08_000907, B9J08_000922, B9J08_001220, B9J08_001222, B9J08_001236, B9J08_001675, B9J08_002051, B9J08_002675, B9J08_003535, B9J08_004166, B9J08_004463, B9J08_004596, B9J08_004693, B9J08_004736, B9J08_005016, B9J08_005259, RAD51
